Gene set: PMC10363146-41598 2023 38681 MOESM1 ESM.pdf-346-KLF4 KLF4
Species: Homo sapiens
Database: Enrichr library Rummagene transcription factors
Study: PMC10363146
Set type: gene sets mined from supplementary tables of open-access papers
Resource: https://rummagene.com/

Genes (24):
- ACTR10 (actin related protein 10)
- ACVR1C (activin A receptor type 1C)
- ASNSD1 (asparagine synthetase domain containing 1)
- CA1 (carbonic anhydrase 1)
- CCT4 (chaperonin containing TCP1 subunit 4)
- GLT1D1 (glycosyltransferase 1 domain containing 1)
- HEMGN (hemogen)
- LATS2 (large tumor suppressor kinase 2)
- MARS2 (methionyl-tRNA synthetase 2, mitochondrial)
- NUAK2 (NUAK family kinase 2)
- NXT1 (nuclear transport factor 2 like export factor 1)
- PALM2AKAP2 (PALM2 and AKAP2 fusion)
- PPP1R2 (protein phosphatase 1 regulatory inhibitor subunit 2)
- PPP1R2B (PPP1R2 family member B)
- PPP1R2P1 (protein phosphatase 1 regulatory inhibitor subunit 2 pseudogene 1)
- PRMT5 (protein arginine methyltransferase 5)
- PSEN1 (presenilin 1)
- RPS29 (ribosomal protein S29)
- SLC16A2 (solute carrier family 16 member 2)
- SOX7 (SRY-box transcription factor 7)
- TAF1D (TATA-box binding protein associated factor, RNA polymerase I subunit D)
- TFPI (tissue factor pathway inhibitor)
- TIMP4 (TIMP metallopeptidase inhibitor 4)
- UGCG (UDP-glucose ceramide glucosyltransferase)
